Organism: Mus musculus (genes given as human orthologs)
Source: Harmonizome dataset MPO Gene-Phenotype Associations
Set type: phenotype
Association: gene-phenotype associations from phenotyping studies of knockout mice
Measurement: association by various assays depending on phenotype

Genes (13):
ADGRA2, C1GALT1, C1GALT1C1, CBFB, CLEC1B, COL1A1, FBLN1, FLI1, PSEN1, RUNX1, SUCO, SYK, TFPI

Set: spinal hemorrhage
bleeding into the spine (Mammalian Phenotype Ontology, MP_0006054)
Link: http://www.informatics.jax.org/searches/Phat.cgi?id=MP:0006054
